Lmnb1 (lamin B1)
Mus musculus, ChIP-Atlas target genes

Method: ChIP-seq peaks within 1 kb of the transcription start site, averaged over public experiments; at most 1,000 genes are listed

Genes ranked by mean peak score (1000):
Oasl1, Asmt, Ino80d, Sspn, Pcbp2, Vmn2r4, Socs6, Zfx, Tlk2, Kdm3b, Hectd1, Nrf1, Crebzf, Sfi1, Hmgxb4, Zfp982, Rps29, Psmd3, Ubap2l, Ltap1, Atxn7l3b, Dux, Sem1, Cibar1, Elavl1,
Selenot, Prdm15, Zfp978, Nckap1, Lemd2, Dis3l, H1f3, Sdhaf2, Cpsf7, Zmynd11, Kcmf1, Mkln1, Trim44, Cul1, Cenpu, Secisbp2l, Ddx4, Prdm5, Kansl3, Setd2, Rbbp6, Myl4, Cdc27, Dhx30, Zfp746,
Cwc22, Ptpmt1, Odc1, Usp31, H2bc6, H1f4, Ankrd52, Fbxw4, Cnbp, Zc3h4, Oxsm, Ngly1, Zfp532, Iqcb1, Eaf2, Usp3, Crppa, Ahctf1, Kat6a, Pgk1, Scyl1, Eif4h, Dhx15, Ptbp2, Upf1,
Npepl1, Ppp1r9a, Mymx, Prpf39, Zc3h12c, Prcc, Pygo1, Fip1l1, Arid1a, Hormad2, Axin1, Actb, Rnf8, Tcea1, Ndfip1, H1f5, Usp47, Smarce1, Vcp, Snai1, Nacc1, Sec24b, Patj, Eapp, Furin,
Scaf8, Ythdf2, Ttc7b, Tmem267, Eef1a1, Ube2l3, Clcn4, Arglu1, Rac1, Tas2r134, Wdr41, Gpcpd1, Sema4b, Erdr1x, Top2b, Eps15, Txndc15, Pard3b, Qrich1, Tmem17, Zc3h7b, Denr, Vps37d, Usp36, Spata31e2,
Znhit2, Bod1, Prrc2b, Casd1, Slc10a7, Rbmxl1, Tex14, Fam120a, Tmem184b, Smarcd2, Lig3, Oga, Myod1, Slc16a9, Nap1l5, Dab2ip, Sidt2, H1f2, AW549877, Tut7, Ccar1, Bmal1, Csnk1d, Mras, Colgalt1,
Tjp3, Mthfd2l, Setd3, Ccnk, Nnat, Zfp91, Lpxn, Tbrg1, Wbp11, Pom121, BC049715, Hes1, Ankrd11, Zmym3, Boll, Mtdh, Fignl1, Gga1, Unk, Npm3, Tab2, Cs, Frg2f1, Foxj3, Trim6,
Usp7, Slc16a6, Arsg, Cops7a, Mfap3l, Thrap3, Map2k4, Cfl2, Ints10, Rnf103, Nipsnap2, Zfp609, Rcan1, Amt, Ssbp2, Arl2bp, Gtf3c6, Aven, Nsmaf, Magi1, Amfr, Dusp7, Ankrd40, Wwox, Katnbl1,
Usp24, Marchf5, Cpeb3, Ikbkb, Mapk4, Map4k5, Atl1, Osbpl5, Btf3, Atf6, Actg1, Tnks2, Gsk3a, Pkd1, Rpl7a, Med22, Dennd1b, Nfkbiz, Trappc9, Ube2j1, Actr3, Wwp1, Fbxo11, Kdsr, Sycp1,
Zfp639, Dazl, Rdx, Taf7l, Rab2a, Pabpc1, Xpo1, Dut, Fut10, Nup50, Cers2, Anxa9, Herpud2, Gnas, Kif21a, Etv5, Ankrd10, Lpgat1, Eif4a3, Etv6, Mnt, Hyal2, Triml2, Zfp451, Zfat,
Kpna4, Syt7, Ltbp3, Rdm1, Slc72a1, Pank3, Ubfd1, Ears2, Psma3, Cux1, Senp6, Pde8a, Mia2, Hjurp, A730008H23Rik, Zfp398, Plagl1, Yrdc, Phospho1, BC034090, 1110065P20Rik, Sephs1, Letmd1, Inpp5f, Appl1,
Agpat3, Oaf, Clk3, Btaf1, Fgfbp3, Dicer1, Rps19, Usp35, Kctd21, Tjp2, Cul3, Zfp771, Lratd2, Uhrf2, Arf3, Nr2c2, Sgms1, Marchf7, Dcun1d1, Zfp706, Slc3a2, Tesk1, Mettl1, Eef1akmt3, Taf2,
H2ax, Foxk1, Sltm, H3c7, Smndc1, Nae1, Ca7, Nacc2, Taf5, H3c6, Sub1, Nt5m, Dynlt2a2, Dynlt2a3, Cop1, Cdyl, Wdr26, Kmt2c, Phc2, Cpsf1, Zcrb1, Scamp1, Pphln1, Or13d1, Cebpg,
Adgrl1, Frat2, Prkar1b, Npm2, Itgb5, Gm13283, Dnaaf5, Stx3, Nup214, Gabpb1, Atf4, Polr2h, Fbrs, Clcn2, Fbxl7, Ahcyl1, Npcd, Cbx6, Scaf11, Morc2a, Zfp268, Foxj2, Kbtbd3, Aasdhppt, Ergic1,
Ap1ar, Smim10l1, Vps13b, Tcte3, Kdm1a, Ermardl1, Bcr, Anp32b, Gyg1, Acvr2a, Ranbp2, Urgcp, Pmepa1, Naaa, Ckap5, Chuk, Tmem11, Rab12, Eif4g2, Fgd4, Nfe2l2, Micall1, Chmp6, Ptges2, Ankrd46,
Erbin, Taf4, Otx2, Vwa2, Rbm33, Pnpla8, Gls, Cblb, Fam3c, Pan3, H3c15, H3c14, Plekhg1, Krtap2-20, Zfp112, Serp1, Kdelr1, Eif2a, Tdrd3, Snx9, Ppat, Paics, Dynll2, Cyrib, Snrk,
Bfsp1, Ttc14, Tlx2, Axin2, Qser1, Filip1l, Borcs6, Yod1, Speer4f2, Slc12a9, Scamp5, Exosc8, Alg5, Rhobtb3, Nxf1, Map2k6, Stat5b, Mef2d, Glg1, Hipk3, Arrdc4, Stk35, Phf20l1, Steap2, Rbm6,
Ppp2cb, Kmt2d, Lsm14a, Sun2, Rxylt1, Rab22a, Nadk2, Atp6v1h, Srsf6, Mark2, Kcnh3, Rfng, Kif20b, Gps1, Ern1, Abl1, Nprl3, Igf1r, Derl1, Krtap4-16, Zbtb8os, Rbbp4, Ythdc1, Myrf, H3c11,
Puf60, 2300009A05Rik, Pcmt1, Nsmce4a, Lats1, Nup153, Emc7, Pkn2, Krtap4-1, Zbtb33, Nsfl1c, Fryl, Scyl3, Gm21083, Ptbp1, Insr, Casz1, Rtn4, Efcab14, Atg5, Ermardl2, Zfta, Srgap1, Mbtps1, Hspa14,
Herc2, Cxxc1, Cdnf, Zfp638, Trim59, Rpl10a, Gm10406, Edem1, Spink10, Fbxo38, Bcl2, Zbed3, Usp25, Uqcrh, Oxr1, Lrrc41, Gpam, Cldn7, Snx5, Sfpq, Ppp1r14c, Mgme1, Vps37a, Cnot7, Mapk6,
Lif, Hectd2, Epm2a, Pcsk5, Usp22, Mterf1b, Drc8, Eef2kmt, Bms1, Akr1b1, Zfp422, Tle4, Nemp1, Mvb12b, Mapkapk2, Tmx4, Pigl, Nos1ap, Ncor1, Man1a2, Nalcn, Itpkc, Inafm2, Cdc37, Baz1b,
Prkar1a, Naa25, Mgat4b, Ergic2, Efnb2, Tomm22, Ppig, Nr2f6, Ifnz, Gsto1, 1600014C10Rik, Ncbp2, Ncbp2as2, Ube2i, Tex2, Slc25a4, Me1, Ddhd2, Uvssa, P3h2, Galnt11, Arhgef12, Xpo7, Ttc21b, Tex264,
Sumf1, Mettl8, Herc4, H4c18, H2bc24, H2bc23, H2ac24, H2ac23, Garnl3, Dcaf17, Ago3, Wdr4, Pum2, Nup205, Zfp592, Rap2b, Ptpn9, Nim1k, Krtap2-21, Evi5, Pik3ca, Fgd1, Cfl1, Ube2d3, Fignl2,
Plcb1, Otulinl, Ecpas, Ca2, Abi2, Abca7, Ube2d2a, Flcn, Dapk2, Styxl1, Slf1, Pcgf5, Nelfa, Mtmr12, Mdh2, Hsp90aa1, Faah, Emd, Dusp6, B3gnt5, 2210408I21Rik, Nfkb1, Cbx7, Vrk2, Tmem62,
Smg1, She, Mapk14, Gpatch3, Cnih1, Ccng2, Adck2, Vav3, Tdrd1, Snrpf, Rbx1, Pcnp, Myef2, Mxi1, Kdm4b, Fam219b, Cep78, Btbd10, Wdr5, Trim7, Slc38a1, Mtfr1, Gclm, Chrac1, Tatdn3,
Sorbs1, Prss12, Nsl1, Mier2, Lamp1, E2f1, Pdcd2, Otulin, Etv3, Slc25a10, Serinc1, Rab1a, Mdfic, Lrrc8d, Ctbp2, Aldh2, Agl, Actn4, Ablim1, Ube2r2, Slc9d1, Rnf44, Lgr4, H3c3, Dcun1d2,
Zfp991, Orc2, Dnajc16, C1ql4, Sptan1, Pkdrej, Mapk1ip1l, Eogt, Cited2, Vezt, Ube3a, Sesn3, Porcn, Mmadhc, Fgd6, Camk1, Baz2b, Zfyve9, Rala, Mov10l1, Klhl42, Itgb1, Haspin, Krtap4-21, Krtap4-20,
Eif2s2, Vac14, Rps3a1, Rictor, Marveld3, H4c12, Dnajc25, Ttk, Tsga8, Slc22a15, Scg3, Ralgapb, Prickle1, Mterf1a, Lrrcc1, Lpin2, Hebp1, Fra10ac1, Cuedc1, Clcc1, Cisd2, Cerkl, Btbd3, Bcl7b, Akap11,
Agbl3, Ubtd2, Tlcd4, Susd6, Plekha8, Hnrnpa0, Fbxl17, Dido1, Coq2, Tnks, Tbc1d12, Polk, Nrbp1, Map3k7, Gna13, Cert1, Carnmt1, Znrf2, Tafa5, Sntb1, Rbmxl2, Fbxo4, Cpd, Cep83, Cdc42ep1,
Btbd1, Zfp341, Zfp30, Rbm39, Psmd5, Galnt7, Endod1, Camta2, Zbtb46, Ubr3, Phf21a, Krtap9-1, Gnai1, Cluh, Slc7a1, Siah2, Sec61a2, Rela, Phip, Pdia3, Itch, Gtf2ird2, Catsper2, Arhgap17, Ap1s3,
Uvrag, Snx27, Natd1, Kdelr2, Hif1a, H2bc14, Ehd1, Cecr2, Atg2a, Unc5b, Smad5, Slmap, Rnf146, Pank2, Tamalin, Dusp14, Cdan1, Ccdc88a, Baz2a, Trim8, Spry1, Plekha3, Nrg1, Mmp17, Magohb,
Lnpep, Fth1, Atf7, Tsen34, Stk38l, Srsf11, Mboat7, Lama1, Fxr2, Csnk1e, Aff4, Zpbp, Zdhhc3, Zc3h7a, Wdr12, Tprkb, Tnrc6a, Ticrr, Syn1, St3gal6, Sri, Smo, Slc25a36, Sema3c, Rfk,
Retreg1, Resf1, Prdx1, Prdm4, Pkib, Nuak2, Notch1, Nat8f1, Mms22l, Mios, Mbnl1, Magi3, Mafa, Iqch, H4c11, Guf1, Grin2b, Gpd2, Golph3, Gan, Fbxw2, Fam204a, Exosc7, Etaa1, D16Ertd472e,
Copb2, Cog3, Carf, Bmyc, Armc1, Aagab, Zfp623, Whamm, Tsnax, Tsg101, Slc15a4, Rnf14, Rassf8, Ralyl, Btbd8, Smim14, Peli1, Lrp12, Ipo7, Fn1, Ep300, Dagla, Ap5b1, Zcchc14, Upf3a,
Slc35d1, Slc22a23, Rbm12b2, Hlcs, Chka, Ambra1, Smad7, Ppdpf, Nudt19, H3c13, H2bc18, Zbtb38, Trnau1ap, Tmem198b, Speer4f1, Dyrk1a, Dynlt1f, Dynlt1c, Dnajc14, Ccdc50, Zfand5, Uri1, Unc13a, Ube2e1, Trp53rkb,
Smarca5, Minpp1, Mcl1, Ippk, Ell2, E2f5, Usf3, Ube2g2, Trim27, Rufy2, Polr3e, Pdcd7, Paip1, Naa16, Klhl9, Kctd20, Inppl1, Ing5, Gsk3b, Gldc, Fut8, Ube2v2, Slc30a5, Rdh10, Nhsl2,
Dock7, Ap3d1, Wipf1, Sestd1, Cenph, Ccdc85b, Zfp786, Zfp326, Utp25, Ube4b, Trappc2, Spag1, Slc44a5, Sfxn1, Selenoo, Pskh1, Prpf3, Phc3, Pde8b, Pde7a, Pde4dip, Ofd1, Ninl, Mtmr2, Mal2,
Lrrfip2, Lipt2, Lancl1, Krtap2-22, Fdx1, Dstyk, Dram2, Dlat, Csgalnact2, Cfap97, Cept1, Bod1l, B3galnt2, Atp6v1c1, Atp11b, Asf1a, Akap10, Zbtb41, Trib1, Rab6a, Ptar1, Ntn4, Nt5c2, Hps6, Herc1,
Cyb561, Rbm25, Ptprm, Pcid2, Ero1a, Eif4e2, Dip2b, Cul4a, C2cd2, Ak3, Ttc13, Scrt2, Ncapg, Hmga2, Gm51573, Gm21190, Epb41, Arv1, Zc3h18, Samd10, Zdhhc1, Rnf139, Pkd2, Pdlim5, Morc3,
Kras, H2ac19, H2ac18, Dgat1, Cltc, Zfp518a, Srsf4, Pura, Polr2b, Pdcd11, Nol7, Noa1, Irf1, Hnrnpul1, Frat1, Cpsf6, Atp5mk, Wdr77, Thsd7a, Tatdn2, Slit1, Rab7, Lrrc10b, Igfbp7, Fam135b
